Organism: Arabidopsis thaliana
Source: Gene Ontology annotations
Aspect: cellular component
Evidence codes: IBA biological aspect of ancestor

Genes annotated directly (3):
- AT1G69400 (Transducin/WD40 repeat-like superfamily protein): part of, IBA
- BUB3.1 (Transducin/WD40 repeat-like superfamily protein): part of, IBA
- BUB3.2 (Transducin/WD40 repeat-like superfamily protein): part of, IBA

GO term: bub1-bub3 complex
Protein complex that associates with the kinetochores.
Identifier: GO:1990298
Parent terms: is a protein-containing complex
